# cardiofaciocutaneous syndrome 3

Organism: Rattus norvegicus
Source: Rat Genome Database disease ontology annotations
Evidence codes: ISO sequence orthology

A cardiofaciocutaneous syndrome that has material basis in heterozygous mutation in the MAP2K1 gene on chromosome 15q22.31.

Genes annotated directly (1):
- Map2k1 (mitogen activated protein kinase kinase 1): ISO from OMIM; ISO from ClinVar PMID:12370306

Identifier: DOID:0111462
Synonyms: CFC3
Parent terms: is a autosomal dominant disease; is a cardiofaciocutaneous syndrome
